Highly expressed in Fibroblast heart fetal
Mus musculus, miEAA, Cellular miRNAome Highly expressed mature

microRNAs (11):
mmu-miR-100-5p, mmu-miR-21a-5p, mmu-miR-127-3p, mmu-miR-27a-3p, mmu-miR-92a-3p, mmu-miR-125b-5p, mmu-miR-143-3p, mmu-miR-22-3p, mmu-let-7c-5p, mmu-let-7f-5p, mmu-miR-99b-5p
